Snijders Blok-Campeau syndrome
Homo sapiens, GenCC gene-disease validity submissions

Identifier: MONDO:0032600

Genes (1):
- CHD3 (chromodomain helicase DNA binding protein 3): strong (autosomal dominant, Ambry Genetics); limited (autosomal recessive, Ambry Genetics); definitive (autosomal dominant, ClinGen) PMID:26867680 PMID:29463886; definitive (autosomal dominant, Illumina) PMID:26867680 PMID:29463886; 3 more
